Organism: Caenorhabditis elegans
Source: Alliance of Genome Resources curated wild-type expression

Genes expressed here (28):
- ace-2 (Carboxylic ester hydrolase): (Nematoda Life Stage, in situ reporter) PMID:26705699
- acr-2 (Acetylcholine receptor subunit beta-type acr-2): (Nematoda Life Stage, in situ reporter) PMID:33378642
- bnc-1 (Basonuclin zinc finger protein homolog): (larva Ce, expression assay) PMID:28677525; (adult Ce, expression assay) PMID:28677525
- ceh-100 (Homeobox domain-containing protein): (L4 larva Ce, expression assay) PMID:32814896
- ceh-18 (Homeobox protein ceh-18;POU domain protein): (L4 larva Ce, in situ reporter) PMID:32814896
- ceh-20 (Homeobox protein ceh-20): (L4 larva Ce, expression assay) PMID:32814896
- ceh-21 (Homeobox protein ceh-21): (L4 larva Ce, in situ reporter) PMID:32814896
- ceh-30 (Homeobox protein ceh-30): (L4 larva Ce, in situ reporter) PMID:32814896
- ceh-38 (Homeobox protein ceh-38;One cut domain family member): (L4 larva Ce, in situ reporter) PMID:32814896
- ceh-39 (Homeobox protein ceh-39): (L4 larva Ce, in situ reporter) PMID:32814896
- ceh-41 (Homeobox domain-containing protein): (L4 larva Ce, in situ reporter) PMID:32814896
- ceh-44 (Homeobox protein cut-like ceh-44): (L4 larva Ce, expression assay) PMID:32814896
- ceh-48 (One cut domain family member): (L4 larva Ce, in situ reporter) PMID:32814896
- ceh-58 (Homeobox domain-containing protein): (L4 larva Ce, expression assay) PMID:32814896
- ceh-74 (Homeobox domain-containing protein): (L4 larva Ce, in situ reporter) PMID:32814896
- ceh-82 (Homeobox domain-containing protein): (L4 larva Ce, in situ reporter) PMID:32814896
- ceh-88 (Homeobox domain-containing protein): (L4 larva Ce, in situ reporter) PMID:32814896
- ceh-89 (Homeodomain-only protein): (L4 larva Ce, expression assay) PMID:32814896
- cho-1 (High-affinity choline transporter 1): (Nematoda Life Stage, in situ reporter) PMID:26705699
- del-1 (Amiloride-sensitive sodium channel subunit alpha;Degenerin del-1): (L4 larva Ce, in situ reporter) PMID:28677525; (L3 larva Ce, in situ reporter) PMID:28677525; 2 more
- exc-7 (RRM domain-containing protein): (newly molted young adult hermaphrodite Ce, expression assay) PMID:32550450
- lin-41 (Protein lin-41): (Nematoda Life Stage, expression assay) PMID:35622497
- nsy-7 (Transcription factor nsy-7): (L4 larva Ce, in situ reporter) PMID:32814896
- unc-17 (Vesicular acetylcholine transporter unc-17): (Nematoda Life Stage, in situ reporter) PMID:26705699
- unc-4 (Homeobox protein unc-4): (L4 larva Ce, expression assay) PMID:32814896
- unc-55 (Nuclear hormone receptor unc-55): (Nematoda Life Stage, in situ reporter) PMID:23376536
- unc-62 (Homeobox protein unc-62): (L4 larva Ce, in situ reporter) PMID:32814896
- zfh-2 (Zinc Finger and Homeobox;Zinc finger homeobox protein 4;Zinc finger protein): (L4 larva Ce, expression assay) PMID:32814896

Structure: VA1
Ventral cord motor neuron, innervates ventral body muscles
Identifier: WBbt:0004872
Parent terms: is a VA neuron; is a retrovesicular ganglion neuron
